Organism: Homo sapiens
Source: Probes & Drugs

Targets (15):
- APEX1 (apurinic/apyrimidinic endodeoxyribonuclease 1): biochemical pActivity 5.95
- FBXO3 (F-box protein 3): biochemical pActivity 4.75
- FFP: biochemical pActivity 4.35
- HSP90AA1 (heat shock protein 90 alpha family class A member 1): biochemical pActivity 5.09
- KDM4E (lysine demethylase 4E): biochemical pActivity 4.55
- L3MBTL1 (L3MBTL histone methyl-lysine binding protein 1): biochemical pActivity 4.4
- MAPT (microtubule associated protein tau): biochemical pActivity 4.5
- NPC1 (NPC intracellular cholesterol transporter 1): biochemical pActivity 5.6
- PHKA2 (phosphorylase kinase regulatory subunit alpha 2): biochemical pActivity 4.85
- PKM (pyruvate kinase M1/2): biochemical pActivity 4.55
- POLB (DNA polymerase beta): biochemical pActivity 4.9
- REP: covalent
- RORC (RAR related orphan receptor C): biochemical pActivity 5.4
- TDP1 (tyrosyl-DNA phosphodiesterase 1): biochemical pActivity 4.5
- TGR: biochemical pActivity 4.3

Compound: PD234836
